Organism: Caenorhabditis elegans
Source: Gene Ontology annotations
Aspect: cellular component
Evidence codes: IBA biological aspect of ancestor

Genes annotated directly (1):
- gpa-12 (Guanine nucleotide-binding protein alpha-12 subunit): is active in, IBA

GO term: brush border membrane
The portion of the plasma membrane surrounding the brush border.
Identifier: GO:0031526
Parent terms: is a cell projection membrane; part of brush border; part of apical plasma membrane
